# YBX3 HepG2

Organism: Homo sapiens
Source: ENCODE eCLIP, as collected in the RBP Gene Set Collection v1.0
Content: genes whose RNA carries reproducible eCLIP peaks of the protein in the named cell line

Bound RNAs (481):
A2M, ABCA1, ABCC6, ACO2, ACSL3, ACTN1, ADARB1, ADGRG6, ADIPOR2, AGBL5, AHNAK, ALB, ALKBH5, AMFR, ANKMY1, ANKRD11, AOPEP, AP2B1, AP2M1, APOA2, APOB, APOM, APRT, ARHGAP35, ARHGEF10L,
ATP11A, ATP1A1, ATP2B2, ATP5F1B, ATP6AP1, ATP6V0C, ATRN, BAG6, BANP, BAZ2A, BHLHE40, BIRC6, BLTP2, BMP4, BTBD2, BTF3, C16orf95, C3, CALU, CAMSAP3, CAPN1, CASC3, CCDC57, CCL20, CCNI,
CD99, CDC50A, CDK6, CEBPB, CFAP97, CFB, CHST13, CHST15, CIAO2B, CKAP4, CLMN, CLSTN1, CMIP, CMTM4, CNBP, CNOT1, COL18A1, COL27A1, COMT, COX7A2, CPD, CREB3L2, CRLF1, CSDE1, CSNK1D,
CSTB, CTBP1, CTDSP2, CTNNB1, DAGLB, DAP, DCAF12, DCBLD2, DCTD, DDB1, DDX6, DGKG, DHCR24, DHRS3, DLGAP4, DNM2, DPYSL2, DSG2, DSP, DYNC1H1, EEF1A1, EEF1B2, EEF1D, EEF2, EFNA1,
EGFR, EIF1, EIF3A, EIF3F, EIF3H, EIF3I, EIF3L, ELOVL2, ELP1, EML4, EMP2, ENPP1, EP300, EPAS1, EPB41L1, EPHA2, ERBB3, ERGIC1, ERLIN1, ESYT1, EXOC7, F11R, F7, FAT1, FBRSL1,
FCGRT, FLNB, FN1, FNDC3B, FRAS1, FST, FTH1, FTL, FUCA2, FZD4, G6PC1, GALM, GANAB, GAPDH, GDE1, GDI2, GLG1, GLUL, GMDS-DT, GNB1, GPBP1L1, GPT2, GPX3, GRINA, GRTP1,
GUK1, H2AC11, H2AC20, H2AC21, H2BC21, H4C4, H6PD, HACD3, HCFC1, HDLBP, HECTD1, HECTD4, HEG1, HEPACAM, HIPK2, HIVEP2, HLF, HNF1A, HPCAL1, HPD, HSPG2, HUWE1, HYAL1, HYAL2, IARS2,
IDH1, IFNGR2, IGBP1, IGDCC3, IGF1R, IGF2, IGF2R, IGSF1, ILRUN, INS-IGF2, INSR, IPO5, ITGB5, ITIH2, ITIH3, ITM2B, JAG1, KDELR2, KDM4B, KHDC4, KIAA0319L, KIAA1191, KIF1B, KIF1C, LAMB1,
LAMC1, LAPTM4A, LMO7, LRP1, LRP10, LRPPRC, LRRC27, LRRC28, LRRC59, LSM4, LTAP1, LTB4R2, MACF1, MACROD1, MAPKAPK3, MATN3, MAZ, MBTPS1, MCFD2, METTL9, MGAT1, MGAT5, MGRN1, MIMS2, MIR4761,
MLLT6, MPZL1, MRPL57, MRPS7, MSI2, MTCH2, MTTP, MYORG, NCAPD2, NCKAP1, NCOA4, NDST1, NEAT1, NEU1, NF1, NFATC3, NHERF1, NINJ1, NIPSNAP1, NOP9, NORAD, NOTCH2, OAZ1, ONECUT1, OST4,
PCBP2, PCGF2, PCSK6, PCYOX1, PDE9A, PDHB, PDPK1, PDPR, PDXK, PEDS1, PEDS1-UBE2V1, PEG10, PEPD, PGAP6, PHC2, PHLPP1, PIAS4, PKN1, PLBD2, PLEKHA2, PLS3, POFUT1, PPARA, PPDPF, PPP1CC,
PPP2R1A, PRDX3, PRDX6, PRKAR1B, PRKDC, PRNP, PRPF8, PRRC2A, PRTG, PSAT1, PSMF1, PTBP1, PTPRF, PTPRK, PTPRN2, PTPRS, PTRHD1, QARS1, QSOX2, RAB11B, RACK1, RAD23A, RASAL2, REEP6, RELN,
RETREG3, RILPL1, RNF181, RNPEPL1, RPH3AL, RPL10, RPL11, RPL12, RPL13, RPL15, RPL18A, RPL27, RPL27A, RPL29, RPL30, RPL32, RPL34, RPL35A, RPL36, RPL39, RPL4, RPL5, RPL8, RPLP0, RPLP1,
RPLP2, RPN1, RPS12, RPS13, RPS14, RPS15A, RPS16, RPS18, RPS19, RPS2, RPS21, RPS23, RPS27, RPS27A, RPS28, RPS4X, RPS5, RPS6, RPS6KA3, RPS7, RPS8, RTEL1, RTEL1-TNFRSF6B, SAE1, SARAF,
SCARA3, SCD, SEC13, SEC14L1, SEC61A1, SEMA6B, SEPHS2, SEPTIN9, SERINC2, SERINC3, SERPINA11, SERPINA7, SERPIND1, SERPINE1, SERPINE2, SERPINF1, SERPINH1, SESTD1, SH3PXD2A, SH3TC1, SHANK2, SHC2, SLC13A5, SLC19A1, SLC1A5,
SLC23A2, SLC25A39, SLC25A5, SLC29A1, SLC2A3, SLC2A9, SLC31A1, SLC38A2, SLC38A3, SLC38A5, SLC39A14, SLC44A1, SLC5A6, SLC7A1, SLC7A2, SLC7A5, SMG5, SNRNP200, SNRPD2, SNU13, SON, SORT1, SPPL3, SPTAN1, SPTBN1,
SREBF2, SRSF9, SSR4, ST6GAL1, ST6GALNAC6, STAU1, STK35, STK40, STT3A, SUMF2, SUPT5H, SYNGR2, SYNJ2, TAPBP, TBC1D22A, TGFBI, TGFBR2, TGFBR3, THBS1, THOC5, TKT, TM4SF1, TM9SF3, TMBIM1, TMBIM6,
TMC6, TMED10, TMEM140, TMEM181, TMEM256, TMEM256-PLSCR3, TMEM9, TMPRSS6, TNFRSF21, TNFSF14, TNIP1, TNS1, TOM1, TPGS2, TPM4, TPT1, TRAM2, TRRAP, TSKU, TSPAN3, TSPAN9, TUBA1B, TUBB3, TUSC2, TXNIP,
UBA52, UBAC2, UBB, UBC, UBE2D3, UBE2E3, UGGT1, UPF1, UQCRC1, UQCRH, USP9X, UTRN, VAV2, VEGFA, VIL1, WASF2, WDR45B, WDR82, WNK1, WNK2, XPO6, XXYLT1, YBX1, YWHAQ, Y_RNA,
ZDHHC18, ZDHHC4, ZDHHC5, ZFHX3, ZNF331, ZNF407
